PEROXISOME BIOGENESIS DISORDER, COMPLEMENTATION GROUP A
Homo sapiens, DisGeNET, all sources

UMLS: C3539168
Class: Disease or Syndrome

Score 0.1 to 0.3 (2):
- CGA (glycoprotein hormones, alpha polypeptide)
- PEX26 (peroxisomal biogenesis factor 26)

Score below 0.1, mostly text-mined (32):
- TBX1 (T-box transcription factor 1)
- ACACA (acetyl-CoA carboxylase alpha)
- BMS1 (BMS1 ribosome biogenesis factor)
- TSHZ1 (teashirt zinc finger homeobox 1)
- SERPINA3 (serpin family A member 3)
- ACTG1 (actin gamma 1)
- ACTG2 (actin gamma 2, smooth muscle)
- CASP3 (caspase 3)
- CAT (catalase)
- COL2A1 (collagen type II alpha 1 chain)
- GAA (alpha glucosidase)
- NRAS (NRAS proto-oncogene, GTPase)
- RELA (RELA proto-oncogene, NF-kB subunit)
- SOX9 (SRY-box transcription factor 9)
- SYT1 (synaptotagmin 1)
- TNF (tumor necrosis factor)
- TP53 (tumor protein p53)
- MKKS (MKKS centrosomal shuttling protein)
- FHL5 (four and a half LIM domains 5)
- GLYAT (glycine-N-acyltransferase)
- TNFSF13B (TNF superfamily member 13b)
- ACOT7 (acyl-CoA thioesterase 7)
- MOCOS (molybdenum cofactor sulfurase)
- MCCC1 (methylcrotonyl-CoA carboxylase subunit 1)
- GORASP1 (golgi reassembly stacking protein 1)
- WNK1 (WNK lysine deficient protein kinase 1)
- CDC73 (cell division cycle 73)
- ACTBL2 (actin beta like 2)
- POTEKP (POTE ankyrin domain family member K, pseudogene)
- MIR361 (microRNA 361)
- POTEM (POTE ankyrin domain family member M)
- OCLN (occludin)
